abnormal cell differentiation
Mus musculus, Mouse Genome Informatics, Mammalian Phenotype annotations of single-gene genotypes

anomaly in the process whereby relatively unspecialized cells, e. g. embryonic or regenerative cells, acquire specialized structural and/or functional features that characterize the cells, tissues, or organs of the mature organism or some other relatively stable phase of the organism's life history

Identifier: MP:0005076
Parent terms: is a abnormal cell physiology
Child terms with annotated genes: abnormal megakaryocyte differentiation (22); impaired luteal cell differentiation (2); abnormal oogenesis (190); abnormal mononuclear cell differentiation (19); abnormal keratinocyte differentiation (31); impaired granulosa cell differentiation (9); abnormal vascular endothelial cell differentiation (5); abnormal granulocyte differentiation (36); abnormal dendritic cell differentiation (16); abnormal organ of Corti supporting cell differentiation (4); abnormal osteoblast differentiation (61); abnormal osteoclast differentiation (86); abnormal pancreatic beta cell differentiation (10); abnormal pancreatic alpha cell differentiation (4); abnormal pancreatic delta cell differentiation (1); abnormal PP cell differentiation (1); abnormal pancreatic epsilon cell differentiation (1); abnormal neuron differentiation (293); abnormal enterocyte differentiation (1); abnormal Bergmann glial cell differentiation (1); abnormal airway basal cell differentiation (1); abnormal mesenchymal cell differentiation involved in lung development (3); abnormal fat cell differentiation (34); abnormal myoblast differentiation (10); impaired neural crest cell differentiation (1); abnormal myofibroblast differentiation (1); abnormal melanocyte differentiation (1); abnormal myotube differentiation (7)
Further genes annotated only to more specific terms: 764

Genes whose perturbation gives this phenotype (46):
- Jdp2 (Jun dimerization protein 2): Jdp2<tm1Kkyo>/Jdp2<tm1Kkyo> PMID:17464331
- Stk11 (serine/threonine kinase 11): Stk11<tm1.2Rdp>/Stk11<tm1.2Rdp> PMID:18840652
- Nfkbia (nuclear factor of kappa light polypeptide gene enhancer in B cells inhibitor, alpha): Nfkbia<tm1Fey>/Nfkbia<tm1Fey> PMID:11067893
- Crebbp (CREB binding protein): Crebbp<Gt(U-San)112Imeg>/Crebbp<+> PMID:11818964
- Hsp90b1 (heat shock protein 90, beta (Grp94), member 1): Hsp90b1<tm1Yarg>/Hsp90b1<tm1Yarg> PMID:17634284
- Gmnn (geminin): Gmnn<Gt(XT0615)Wtsi>/Gmnn<Gt(XT0615)Wtsi> PMID:16847348
- Dido1 (death inducer-obliterator 1): Dido1<tm2Cmar>/Dido1<tm2Cmar> PMID:21660050
- Eif4g2 (eukaryotic translation initiation factor 4, gamma 2): Eif4g2<tm1Yam>/Eif4g2<tm1Yam> PMID:11032820
- Pparg (peroxisome proliferator activated receptor gamma): Pparg<tm1Tka>/Pparg<tm1Tka> PMID:10549291; Pparg<tm1Tka>/Pparg<+> PMID:10549291; Pparg<tm1.1Auw>/Pparg<tm1.1Auw> PMID:19117549
- Rb1 (RB transcriptional corepressor 1): Rb1<tm1Tyj>/Rb1<tm1Tyj> PMID:21788502
- Tpbg (trophoblast glycoprotein): Tpbg<tm1Plst>/Tpbg<tm1Plst> PMID:17507657
- Ncoa3 (nuclear receptor coactivator 3): Ncoa3<tm1.1Bwo>/Ncoa3<tm1.1Bwo> PMID:20534466; Ncoa3<tm1Jxu>/Ncoa3<tm1Jxu> PMID:17098861
- Mcidas (multiciliate differentiation and DNA synthesis associated cell cycle protein): Mcidas<em1Sroy>/Mcidas<em1Sroy> PMID:30877126
- Zcchc17 (zinc finger, CCHC domain containing 17): Zcchc17<tm2Pou>/Zcchc17<tm2Pou> PMID:26721440
- Nipbl (NIPBL cohesin loading factor): Nipbl<Gt(RRS564)Byg>/Nipbl<+> PMID:19763162
- Asap1 (ArfGAP with SH3 domain, ankyrin repeat and PH domain1): Asap1<Gt(RRS873)Byg>/Asap1<Gt(RRS873)Byg> PMID:31246957
- Cebpb (CCAAT/enhancer binding protein beta): Cebpb<tm1Kish>/Cebpb<tm1Kish> PMID:9405372
- Klf3 (Kruppel-like transcription factor 3 (basic)): Klf3<tm1Merc>/Klf3<tm1Merc> PMID:18391014
- Rptor (regulatory associated protein of MTOR, complex 1): Rptor<tm1.1Rueg>/Rptor<+> PMID:19046571
- Hes1 (hes family bHLH transcription factor 1): Hes1<tm1Fgu>/Hes1<tm1Fgu> PMID:24179156
- Ptprf (protein tyrosine phosphatase receptor type F): Ptprf<Gt(ST534)Byg>/Ptprf<Gt(ST534)Byg> PMID:16488625
- Gpsm2 (G-protein signalling modulator 2 (AGS3-like, C. elegans)): Gpsm2<tm1.2Fuma>/Gpsm2<tm1.2Fuma> PMID:18084280
- Acvr1b (activin A receptor, type 1B): Acvr1b<tm1Enl>/Acvr1b<tm1Enl> PMID:9512518
- Abi3bp (ABI family member 3 binding protein): Abi3bp<tm1Tac>/Abi3bp<tm1Tac> PMID:25296984
- Ncor2 (nuclear receptor co-repressor 2): Ncor2<tm1Rev>/Ncor2<tm1Rev> PMID:19066220; Ncor2<Gt(RRM275)Byg>/Ncor2<+> PMID:20371609
- Men1 (multiple endocrine neoplasia 1): Men1<tm1.1Zqw>/Men1<tm1.1Zqw> PMID:12782272
- Tle3 (transducin-like enhancer of split 3): Tle3<Gt(XP0165)Wtsi>/Tle3<Gt(XP0165)Wtsi> PMID:21459326
- Rtel1 (regulator of telomere elongation helicase 1): Rtel1<tm1Pml>/Rtel1<tm1Pml> PMID:15210109
- Ksr1 (kinase suppressor of ras 1): Ksr1<tm1Shaw>/Ksr1<tm1Shaw> PMID:16107706
- Lmnb1 (lamin B1): Lmnb1<Gt(XA130)Byg>/Lmnb1<Gt(XA130)Byg> PMID:15232008
- Gkn2 (gastrokine 2): Gkn2<tm1.1(KOMP)Vlcg>/Gkn2<tm1.1(KOMP)Vlcg> PMID:26974160
- Id2 (inhibitor of DNA binding 2): Id2<tm1Ago>/Id2<tm1Ago> PMID:18562627
- Bmp8b (bone morphogenetic protein 8b): Bmp8b<tm1Blh>/Bmp8b<tm1Blh> PMID:8682296
- Plek2 (pleckstrin 2): Plek2<tm1Pji>/Plek2<tm1Pji> PMID:29202466
- Lmna (lamin A): Lmna<tm2.1Gbon>/Lmna<tm2.1Gbon> PMID:22090424
- Olig2 (oligodendrocyte transcription factor 2): Olig2<tm1(cre/Esr1*)Htak>/Olig2<tm1(cre/Esr1*)Htak> PMID:24179156
- Zcchc8 (zinc finger, CCHC domain containing 8): Zcchc8<em1Sgao>/Zcchc8<em1Sgao> PMID:31747613
- Asnsd1 (asparagine synthetase domain containing 1): Asnsd1<Gt(OST460318)Lex>/Asnsd1<Gt(OST460318)Lex> PMID:32638637
- Zfp281 (zinc finger protein 281): Zfp281<tm1.1Jlwa>/Zfp281<tm1.1Jlwa> PMID:21915945
- Usp22 (ubiquitin specific peptidase 22): Usp22<tm1a(KOMP)Wtsi>/Usp22<tm1a(KOMP)Wtsi> PMID:26431380
- Cebpd (CCAAT/enhancer binding protein delta): Cebpd<tm1Aki>/Cebpd<tm1Aki> PMID:9405372
- Irs2 (insulin receptor substrate 2): Irs2<tm1Tka>/Irs2<tm1Tka> PMID:11259600
- Tmtc3 (transmembrane and tetratricopeptide repeat containing 3): Tmtc3<Gt(JST185)Byg>/Tmtc3<Gt(JST185)Byg> PMID:21956870
- Fndc3b (fibronectin type III domain containing 3B): Fndc3b<tm1Maim>/Fndc3b<tm1Maim> PMID:19138685; Fndc3b<tm1Maim>/Fndc3b<tm1Maim> PMID:20493170
- Irs1 (insulin receptor substrate 1): Irs1<tm1Tka>/Irs1<tm1Tka> PMID:11259600
- Rnf7 (ring finger protein 7): Rnf7<Gt(XE423)Byg>/Rnf7<Gt(XE423)Byg> PMID:22118770
